GO term: response to dietary excess
Species: Macaca mulatta
Database: Gene Ontology annotations
Description: The physiological process in which dietary excess is sensed by the central nervous system, resulting in a reduction in food intake and increased energy expenditure.
Identifier: GO:0002021
Parent terms: is a response to nutrient levels; is a energy homeostasis
Child terms with annotated genes: reduction of food intake in response to dietary excess (4); diet induced thermogenesis (5)
Aspect: biological process
Evidence codes: IEA electronic annotation

Genes annotated directly: involved in, IEA (4):
WNK4, RASAL2, CNTN2, STK39

Further genes annotated to more specific terms (8):
GDF15, APPL2, UCP1, GUCA2B, TRPV4, SCT, GFRAL, SORL1
